# primary heart field specification

Organism: Homo sapiens
Source: Gene Ontology annotations
Aspect: biological process
Evidence codes: IEA electronic annotation; ISS sequence or structural similarity

The process that results in the delineation of a specific region of the lateral mesoderm into the area which will form the primary beating heart tube. In mammals the primary heart field gives rise to the left ventricle.

Genes annotated directly (3):
- WNT5A (Wnt family member 5A): involved in, IEA
- MEF2C (myocyte enhancer factor 2C): involved in, ISS
- WNT11 (Wnt family member 11): involved in, IEA

Identifier: GO:0003138
Synonyms: FHS specification; first heart field specification
Parent terms: is a heart field specification
